# chloroplast thylakoid membrane

Organism: Homo sapiens
Source: Harmonizome dataset COMPARTMENTS Text-mining Protein Localization Evidence Scores
Set type: cellular component
Association: protein-cellular component associations from automated text-mining of biomedical literature
Measurement: association by text-mining

The pigmented membrane of a chloroplast thylakoid. An example of this component is found in Arabidopsis thaliana. (Gene Ontology, GO_0009535)

Genes (70):
- CYP26A1 (cytochrome P450 family 26 subfamily A member 1)
- SPX (spexin hormone)
- BFSP2 (beaded filament structural protein 2)
- ATP5PO (ATP synthase peripheral stalk subunit OSCP)
- ATP5F1E (ATP synthase F1 subunit epsilon)
- TXN (thioredoxin)
- MGAM (maltase-glucoamylase)
- DNAH8 (dynein axonemal heavy chain 8)
- TGM1 (transglutaminase 1)
- CARS1 (cysteinyl-tRNA synthetase 1)
- SPMAP2 (sperm microtubule associated protein 2)
- HOXC6 (homeobox C6)
- CGA (glycoprotein hormones, alpha polypeptide)
- YME1L1 (YME1 like 1 ATPase)
- CACNB4 (calcium voltage-gated channel auxiliary subunit beta 4)
- NVL (nuclear VCP like)
- NPDC1 (neural proliferation, differentiation and control 1)
- AIP (AHR interacting HSP90 co-chaperone)
- PGAP3 (post-GPI attachment to proteins phospholipase 3)
- SKIC2 (SKI2 subunit of superkiller complex)
- ARPP21 (cAMP regulated phosphoprotein 21)
- EFS (embryonal Fyn-associated substrate)
- DRAP1 (DR1 associated protein 1)
- RNH1 (ribonuclease/angiogenin inhibitor 1)
- PLOD1 (procollagen-lysine,2-oxoglutarate 5-dioxygenase 1)
- SAMHD1 (SAM and HD domain containing deoxynucleoside triphosphate triphosphohydrolase 1)
- DECR1 (2,4-dienoyl-CoA reductase 1)
- PDCL3 (phosducin like 3)
- FBLIM1 (filamin binding LIM protein 1)
- UQCRFS1 (ubiquinol-cytochrome c reductase, Rieske iron-sulfur polypeptide 1)
- GPR152 (G protein-coupled receptor 152)
- RBBP9 (RB binding protein 9, serine hydrolase)
- ATP5PF (ATP synthase peripheral stalk subunit F6)
- ATP11A (ATPase phospholipid transporting 11A)
- OVGP1 (oviductal glycoprotein 1)
- SIX2 (SIX homeobox 2)
- CFAP410 (cilia and flagella associated protein 410)
- SRI (sorcin)
- RPS18P12 (ribosomal protein S18 pseudogene 12)
- NCF4 (neutrophil cytosolic factor 4)
- RPS18 (ribosomal protein S18)
- YJU2B (YJU2 splicing factor homolog B)
- ZNF79 (zinc finger protein 79)
- FES (FES proto-oncogene, tyrosine kinase)
- SLC26A6 (solute carrier family 26 member 6)
- CA1 (carbonic anhydrase 1)
- NADK (NAD kinase)
- CPLX1 (complexin 1)
- ADH1A (alcohol dehydrogenase 1A (class I), alpha polypeptide)
- ATP5IF1 (ATP synthase inhibitory factor subunit 1)
- LHB (luteinizing hormone subunit beta)
- NFYB (nuclear transcription factor Y subunit beta)
- CHL1 (cell adhesion molecule L1 like)
- FBP1 (fructose-bisphosphatase 1)
- SCX (scleraxis bHLH transcription factor)
- MDH1 (malate dehydrogenase 1)
- NFYA (nuclear transcription factor Y subunit alpha)
- MSH2 (mutS homolog 2)
- CDSN (corneodesmosin)
- ADAMTS2 (ADAM metallopeptidase with thrombospondin type 1 motif 2)
- SLC27A1 (solute carrier family 27 member 1)
- ACKR5 (atypical chemokine receptor 5)
- RPS2 (ribosomal protein S2)
- GLDC (glycine decarboxylase)
- NBPF10 (NBPF member 10)
- PYGB (glycogen phosphorylase B)
- PYGL (glycogen phosphorylase L)
- PYGM (glycogen phosphorylase, muscle associated)
- CDIPT (CDP-diacylglycerol--inositol 3-phosphatidyltransferase)
- CLPP (caseinolytic mitochondrial matrix peptidase proteolytic subunit)
